Organism: Canis lupus familiaris
Source: Gene Ontology annotations
Aspect: molecular function
Evidence codes: IBA biological aspect of ancestor; IEA electronic annotation

Genes annotated directly (2):
- PAN2: contributes to, IBA | enables, IEA
- CNOT1 (CCR4-NOT transcription complex subunit 1): contributes to, IEA

Genes annotated directly: enables, IEA (4):
CNOT6L, CNOT8, PNLDC1, PARN

Genes annotated directly: enables, IEA; IBA (4):
- CNOT6 (CCR4-NOT transcription complex subunit 6)
- NOCT (nocturnin)
- PDE12 (phosphodiesterase 12)
- CNOT7 (CCR4-NOT transcription complex subunit 7)

GO term: poly(A)-specific ribonuclease activity
Catalysis of the exonucleolytic cleavage of poly(A) to 5'-AMP.
Identifier: GO:0004535
Synonyms: poly(A)-specific RNase activity
Parent terms: is a 3'-5'-RNA exonuclease activity
